Kinase: TSSK1 (testis specific serine kinase 1B)
Species: Homo sapiens
Database: PTMsigDB
Category: kinase substrate sites from in vitro kinase-to-phosphosite screens

Substrates and sites (203):
- ACLY: S656
- AHNAK: S242; S5604; S220
- AKAP12: S143
- ALDOC: S45
- ALPI: S111
- AMPD2 (adenosine monophosphate deaminase 2): S87
- ANKRD17: S243
- ANXA2: S127
- APEH: S187
- ARFGAP1: S345
- ARFGAP2: S131
- ARHGAP21: S232
- ARK2N: S67
- ATF2: S62
- ATIC (5-aminoimidazole-4-carboxamide ribonucleotide formyltransferase/IMP cyclohydrolase): S449
- ATP5IF1 (ATP synthase inhibitory factor subunit 1): S63
- ATXN3: S260
- BID (BH3 interacting domain death agonist): S124
- BORCS7: S45
- C1QBP: S201
- C2CD5: S307
- CACNB4: S159
- CALU: S69
- CAMSAP2: S437
- CAPN1: S474
- CAST: S494
- CCAR2: S681
- CCDC6: S327
- CCDC88A: S1702
- CCT2 (chaperonin containing TCP1 subunit 2): S470
- CCT3: S214; S420
- CCT8: S361
- CDC42EP1: S343
- CDCA3: S94
- CEP170 (centrosomal protein 170): S866
- CLIP1: S195
- CLNS1A: S197; S198
- CNN2: S177; S217
- CNPY2: S74
- CPS1: S835
- CRIP2: S115
- CTNNA1: S652
- CTTN: S345
- CWC27: S203
- DBN1 (drebrin 1): S339
- DDX17: S596
- DDX27: S79
- DFFA: S28; S256; S257
- DOCK7: S1392; S1398
- EEF1B2 (eukaryotic translation elongation factor 1 beta 2): S141
- EIF3J: S20
- EIF4EBP1: S112
- EIF5: S10
- ERH: S2
- FAM120A: S417
- FEN1: S191
- FKBP15: S1082
- FLNA: S2144; S2150
- FLNB: S1927
- GAPDH: S148
- GBF1: S1298; S1318
- GCN1: S2657
- GEMIN4: S301
- GFPT1: S243
- GLRX3: S117; S120
- GNL3L: S513
- GPS1: S464; S479; S481
- GRIPAP1: S634
- GTF2I: S506
- H1-4: S55
- HBS1L: S69
- HDAC7: S461
- HNRNPK (heterogeneous nuclear ribonucleoprotein K): S393
- HNRNPL: S544
- HSF1: S344
- HSPA4: S415
- HTRA2: S338
- INF2 (inverted formin 2): S1194
- JPT2: S45
- KDM5C: S250
- KHSRP: S193
- KRT18: S399; S401
- LASP1: S61
- LIMCH1: S970
- LMNA: S295
- LMO7: S1176; S1089
- LRBA: S1237
- LXN: S41
- MAP3K20: S567
- MAP4: S510; S440
- MAP4K4: S881
- MCMBP: S193
- MDH1: S243
- MGRN1: S493
- MTHFD1: S318
- MTRR: S189
- MTUS1: S199
- MYH9: S1304
- MYOF: S174
- MYPN: S198; S200
- NACA: S117
- NAMPT: S472
- NCAPD2: S1333
- NCK1: S85
- NEK9: S868
- NKRF: S618
- NOTCH2: S359
- NR3C1: S99
- NSFL1C: S176
- NT5C3A: S227
- NUCLEOLIN: S356
- NUFIP2: S608
- OSBP: S386
- PANK2: S17
- PARD3: S840
- PARG: S178
- PCID2: S24
- PCMT1: S9
- PDCD4: S46
- PDIA4: S470
- PDLIM5: S259
- PDXDC1: S631
- PEBP1: S99
- PFKP: S386
- PLA2G4A: S731
- PLEC: S4263
- PLEKHA5: S302
- PPFIBP1 (PPFIB scaffold protein 1): S641; S448
- PPIA: S51
- PPP2R5A: S472
- PRDX5 (peroxiredoxin 5): S49
- PRDX6: S186
- PRKRA: S18
- PRRC2A: S456; S458
- PRRC2C: S867; S785
- PSMA3: S34
- PSMD11: S298
- PSME3IP1: S17
- PSMG1 (proteasome assembly chaperone 1): S159
- PTGES3: S113
- PTPN1: S15
- PUF60: S461
- Q5VTE0: S224
- RBM14: S520
- RBMX: S319
- RELCH: S180
- RIF1: S1688
- RIOK2: S412
- RMI1: S456
- RPAP3: S480; S481
- RPL12: S76
- RPL35: S29
- RPLP2: S19
- RPRD2: S1031; S1032
- RPS27A: S57
- RPS7: S4
- RPSA: S138
- RTN3: S204
- SEC16A: S1199
- SEC23IP: S894
- SET: S38
- SHC1: S212
- SHCBP1: S42
- SHTN1: S473
- SIK2 (salt inducible kinase 2): S534
- SLC3A2: S129
- SLC7A2: S464
- SLK: S518; S341
- SMARCE1: S316
- SMCR8 (SMCR8-C9orf72 complex subunit): S489
- SNU13: S122
- SNW1: S182
- SPECC1L: S389; S392
- SPTAN1: S1286; S1211
- SPTBN1: S2184
- SREK1: S171
- SRRM2: S2355; S2459
- SRRT: S385
- SRSF5: S153
- SSR3: S11
- STMN1: S16
- STRIP1: S339
- STRN: S217
- TFRC: S7; S10; S19
- TJP1 (tight junction protein 1): S985
- TMOD3: S25
- TMPO: S167
- TOR1AIP1: S164
- TPD52L2: S21; S94; S96
- TRMT6: S475
- TUBB: S40
- TUT4 (terminal uridylyl transferase 4): S831
- UBAP1: S205
- UBE4B: S118
- UHRF1: S95
- USO1 (USO1 vesicle transport factor): S32
- USP42: S1226
- UTP14A: S401
- VCP: S37
- VIM (vimentin): S438
- VPS37A: S12
- ZC3HAV1 (zinc finger CCCH-type containing, antiviral 1): S498
- ZRANB2: S181
